Organism: Homo sapiens
Source: KEA3, mentha library
Content: binding partners from mentha

Interacting proteins (21):
- TMEM263 (transmembrane protein 263)
- SLC1A5 (solute carrier family 1 member 5)
- FASTKD5 (FASTK mitochondrial RNA regulator 5)
- DRC5 (dynein regulatory complex subunit 5)
- TAP2 (transporter 2, ATP binding cassette subfamily B member)
- EGLN3 (egl-9 family hypoxia inducible factor 3)
- CDK18 (cyclin dependent kinase 18)
- LMNA (lamin A/C)
- RPS6KA1 (ribosomal protein S6 kinase A1)
- EPB41L5 (erythrocyte membrane protein band 4.1 like 5)
- PRKCI (protein kinase C iota)
- MED26 (mediator complex subunit 26)
- CEP85 (centrosomal protein 85)
- ACBD5 (acyl-CoA binding domain containing 5)
- DERL2 (derlin 2)
- TELO2 (telomere maintenance 2)
- ITPRID2 (ITPR interacting domain containing 2)
- MRPL2 (mitochondrial ribosomal protein L2)
- PLEKHA8 (pleckstrin homology domain containing A8)
- CDK8 (cyclin dependent kinase 8)
- UBN1 (ubinuclein 1)

Kinase: MASTL (microtubule associated serine/threonine kinase like)
